Acromicric dysplasia
Homo sapiens, GenCC gene-disease validity submissions

Identifier: MONDO:0007055

Genes (2):
- LTBP3 (latent transforming growth factor beta binding protein 3): supportive (autosomal dominant, Orphanet) PMID:27068007
- FBN1 (fibrillin 1): strong (autosomal dominant, Ambry Genetics); supportive (autosomal dominant, Orphanet) PMID:21683322
